# SATB1 (SATB homeobox 1)

Organism: Homo sapiens
Source: ChIP-Atlas target genes
Method: ChIP-seq peaks within 1 kb of the transcription start site, averaged over public experiments; at most 1,000 genes are listed

Genes ranked by mean peak score (1000):
TEKT1, DCXR, GPR65, RAD17, EYS, APOBEC3C, PRKACB, OR2T1, KATNBL1, MMP7, CSTF2T, STRIP1, DHX32, PBX1, COMP, OR8I2, RABGAP1L, LRRC69, MFAP1, LYG2, TMEM255B, RNF187, TANC2, CDCA7, TRAFD1,
KRTAP22-2, NIPSNAP3A, SPANXN3, TBX4, CHD9, KRTAP6-3, MTRNR2L4, IMMT, MED24, ZNF652, SERPINI2, ZNF19, PLAC8, SCAND1, CHMP7, RPL32, MARCHF1, TAF6, CNPY4, PHF5A, ACO2, PREPL, CAMKMT, RIOK2, ARID5B,
OSTC, RRAS2, TNNT3, FRMD3, LRRC70, TMEM225B, THBS2, NEIL1, WASF1, CDC40, FUT1, FGF21, IL5RA, OR2S2, MTRNR2L6, FMO2, TRPM8, RTN4, FTSJ1, NARS1, TMEM258, FEN1, RS1, FOSB, KATNAL2,
PSD3, CPN2, HSF2, SPATA1, GNG5, LIPF, ALG14, LYZL1, RUNX1T1, ZNF383, MAST4, MTRNR2L8, ZNF385B, PEX5, MAS1L, OTOP2, ZNF737, PPP4R3C, ZBTB25, OR4C13, YARS2, H3C10, H2AC13, MARCHF2, KIR2DS4,
FBXO9, PAXBP1, ABL2, OR10T2, WFDC10A, TFAP2A, KANK1, CARD8, ERO1B, TYR, RRH, LRRC59, RAB3IP, GBP7, OR4C46, PRPF38A, ORC1, RNF139, RBFOX1, EPB41L2, WDPCP, OR2AG2, DTNB, CHAF1A, VSTM2A,
FNIP2, ABCC6, MTRNR2L2, SPATC1, STPG2, BTNL3, CACNG8, AAR2, UTS2B, ATOSA, SLC22A15, CDK7, RIN3, POLR1F, WDR49, PDE6H, ZFPM2, GABRA1, CALM2, PKD2L1, LMO2, SMIM10L1, PRH1-TAS2R14, TRIM2, RRS1,
PCDHA5, DEFB112, ARHGAP32, ZDHHC12, TINF2, CD36, BRMS1L, PALMD, DCTD, CRP, OR2J2, KMO, CAPN14, HLA-DPA1, TM9SF1, UCKL1, TRIM74, TRIM73, SUPT5H, LOC112267881, KIR2DL1, TBCD, GIMAP2, PLCB2, CYP2C19,
CNTNAP4, RGPD2, RGPD1, ZNF7, PINK1, RBCK1, FAIM, NDUFS7, HOXD11, KNL1, TCF4, CELF5, SEC16B, SMYD3, PRR16, LRAT, ISG20, C12orf75, PCIF1, MBD3L4, OR52Z1, HLA-E, TM4SF18, CALM1, DUSP23,
CPT1C, CLPTM1, BMP5, PCDHB5, PTCRA, STX6, PGLYRP3, SLCO2B1, SNX16, SGF29, DHRS4, PIP4K2B, AXIN2, ZNF341, DHX34, PCDHA4, PHACTR3, GET4, OR2T3, FAM168B, CHMP6, COG7, RPL21, TENM2, ZNF76,
FGFBP3, ATRN, SEC23B, OR5H6, MEIG1, ALDH5A1, PRMT5, CENPS-CORT, CENPS, RABGGTA, PRPF39, KCNN3, POLB, MEF2A, STAM2, R3HDM1, CPD, HEXD, TRIM50, FKBP6, CD3G, CD3D, INTS2, MS4A6A, CD177,
TMEM39B, HSPA5, RDH14, PIK3R1, PGBD2, SYNM, HDAC4, GABRB3, NSFL1C, AP5S1, GSTA4, NMD3, MTCH1, GTF2IRD2B, SPTA1, FBXO33, CNPY1, ZNF48, ZNF474, SLC10A6, DUSP3, ZNF670, ASIC5, SNRPB, SLC35B1,
RAD23A, OR10H4, RPH3AL, ANKRD36, ACE2, SDHAF2, CPSF7, CPO, ASPM, PNO1, TAF1A, RPN2, OR14C36, MROH8, CPPED1, PDIA6, CDYL, SLC35H1, HSD17B4, H3C12, SOCS1, PLCG1, GCFC2, TP53INP2, KCNAB2,
SNRPB2, KLRC1, PEX39, OR2J3, METTL23, JMJD6, ZNF653, MAPRE1, APEX2, MOXD1, TSPAN4, POLR2L, IFNA2, TEX47, SGCG, NARF, COL6A6, NUBP1, GINS3, SLC22A24, SIKE1, GINS1, EXOC2, BDH1, H2BC13,
GID8, DIDO1, DSN1, RNF220, STARD7, GCLM, POLG, TM9SF4, METTL9, STON2, QRICH1, PGAP4, SUN2, LRRC37A3, ZNF219, NRBP1, TTLL4, NCOA5, MYH3, CASC3, LANCL2, FUS, FAM110A, SNAI1, PTPRF,
DUSP28, ANKRD36C, ANKMY1, CSNK1D, ZNF554, SP1, EIF1, MCRIP1, HEXIM2, STX17, PHF20, IDUA, C2CD5, E2F6, TMX4, RAB11A, PPP5D1P, PGLS, CALM3, RUFY1, DNAJB14, PLPPR1, PIGO, CYP20A1, TMEM18,
SEC23A, ING5, E2F1, TMEM259, PABPN1, ABHD12, VARS1, TSPAN10, SLX1B, SLX1A, NPLOC4, ING3, BOLA2B, BOLA2-SMG1P6, BOLA2, ZDHHC1, WTAP, SOD2, LRCH4, FBXO24, RNPS1, CYTH2, TTC32, DDX59, NFKBIA,
GORASP2, ZC3H7A, PRKRA, PJVK, TTC21B, TPRKB, SYT15, EXD1, CHP1, APMAP, MBD3L5, PPIL1, SMIM13, POLR3F, MYH7B, MAVS, GSS, DZANK1, AGMAT, TIA1, RWDD1, MRPS24, KDM3A, MTRNR2L9, COIL,
RNF10, PCBD2, SMPD4, MZT2B, MRPS5, KMT2A, IPO4, DBF4B, TRAF4, SRSF6, SAV1, GLO1, DNPEP, POFUT1, PLAGL2, DTWD2, ASPSCR1, RCOR3, BICD2, APEH, SMOX, MBD3L3, TP53I3, KDM3B, DHPS,
COQ7, SNX17, EPB41L5, EIF2B4, YEATS4, SLC35E2A, SELENOT, KHNYN, TIMCC, CBLN3, RMI2, SLC9A8, CLTRN, CIRBP, CFL2, CARNMT1, ELK4, COMMD1, CCT4, VRK2, THAP4, SRR, SMG6, SLC25A28, SKIL,
IMPACT, GGA2, DISP3, ATG4B, TMEM106B, ZNF865, MED16, FGFR4, CUL2, AKAP7, TRAM2, STEAP3, RBL1, PDAP1, NCOA7, DYNLRB2, BUD31, VPS16, PCED1A, HECTD1, ATL2, POLR3E, PFDN4, MZT2A, MRPL38,
DPP9, CRPPA, ACTB, PCMTD2, NUDCD1, GRK5, ANKRD36B, ZNF335, TRUB2, TCF3, PPP1R3E, PDXDC1, COQ4, OR2L13, FAM171A2, SHROOM1, SERTAD1, RNF103, RAPH1, HDHD2, FBRS, DYNC1LI2, DTD2, DARS1, URGCP,
UBE2D4, LOC112268355, KIR3DS1, KIR3DL1, SRRT, CX3CL1, ATIC, VCP, GPCPD1, ARFGEF2, POLE4, NHEJ1, WRAP53, RIF1, PDE4A, KAT7, GCLC, DPH7, D2HGDH, UTP4, PCBP2, NAGK, NAE1, HSP90B1, DERPC,
CHTF8, SPOP, HNRNPA3, ELOVL2, DCT, UBOX5, SLBP, SDCBP2, NANP, IMPA2, FASTKD5, DNPH1, C6orf136, ALMS1, UBTF, TMED2, SLC25A21, HINT3, CUL7, COQ10B, XRN2, SDHAF3, RPP21, PSMD12, ABCA8,
ZNF285CP, PSMB5, OXA1L, IBA57, ZNF337, TSN, MYLIP, CLN3, BRPF3, PYGO2, NUCLEOLIN, LOC101928120, HES6, CCDC107, SUMO2, SRCIN1, KAT8, EPC2, DEFB127, BCLAF1, BCAR1, PRRC2A, NAGLU, GSPT1, ARL6IP1,
ARL5A, ZNF821, SRF, SESN1, KAT5, CEP57L1, PTPRA, PDCD2, NECAB3, DGAT2, ZNF768, MFF, HEATR3, GRP, EMC9, VPS4A, VDAC2, MIA2, KANSL1, HGS, ENOSF1, ARL16, SPANXN2, RTEL1, PPIL4,
IFT38, WWOX, TAX1BP3, SSU72, MSL2, KIF27, HLCS, EMC6, AKAP1, TPBGL, SULT1A4, SULT1A3, SPTSSA, HSD11B2, H4C12, GTF2IRD2, CBX1, ABHD16A, VPS37A, TRMT61A, THUMPD1, TAF8, RCOR1, PRORP, PPP2R3C,
FDXACB1, CNOT7, CFAP68, SRXN1, SLC25A6, NDST2, CLASP1, CHMP3, ZNF771, SRSF3, SRD5A3, SF3B6, OXR1, NCOA6, FAM228B, FABP1, DYNLL2, IFT70B, SRP54, SLC40A1, RPS3A, LTA4H, GNE, FRG1, EMC8,
EID2, COX4I1, AKAP19, AK3, ZNF384, ZNF248, TMEM242, SFT2D3, SCARB1, JPT1, ITFG2, HEBP2, DNAJC25-GNG10, DNAJC25, DCTN1, COCH, CD320, KRABD5, ZNF148, SLC25A10, INKA2, DDX20, CLPP, NDE1, MARF1,
LSR, CENPC, ELAC1, ADAM17, RIPK1, RAB11B, PSME3, MAPKAPK5, LONP1, KLF7, DUSP22, CCNL1, CATSPERD, C16orf95, ATAD2B, ADRM1, TMEM131, TMBIM4, TIGD1, SF3B3, NR2C1, MCUR1, FUCA2, ERCC6L2, EIF4E2,
CRTAP, COG4, CLTC, CLSPN, AP1G1, YRDC, TAF7, SPINK13, SLC35B2, RPS3, RALY, PYGB, MAN2A1, HERPUD1, DEK, CMTR2, C2orf69, C1orf122, PYURF, PKIG, PIGY, PET117, MAGEH1, LRRFIP1, KAT2A,
KAT14, HERC3, FEM1B, ENDOV, EFTUD2, CDR2L, DNAAF19, BRWD1, ZNF446, ZC3H6, YEATS2, NKX3-1, LZTS2, FEZ2, CCDC117, APOB, SMARCD2, YWHAQ, PLEKHG2, NSMCE4A, NOXA1, KANSL3, EPM2A, ANKRD18A, TRIP12,
TMEM42, TAB2, SENP1, REXO1, PSTK, PFKM, MORC3, MED23, FOCAD, FBXO36, CAMTA1, BIRC6, AMZ2, ZSWIM7, TTC19, CAPS2, ATP5F1E, XYLB, STK25, GBE1, EIF2S2, DMTN, ZNF217, UBE2D2, NUP54,
H4C3, SURF4, SF3A1, SDHA, POLR2J, PCNA, LOC112694756, DDX1, CCDC157, CCDC127, UBFD1, PNN, PER2, NRL, EARS2, DCAF11, CNIH1, VHL, USP48, TNFRSF21, RCCD1, LDAH, HEATR5A, CEP68, ZNF518A,
ZFP64, VPS9D1, THEM6, SARAF, PIK3CB, KMT2D, GSK3B, ELSPBP1, EIPR1, EDC4, DNAJB1, CNTN1, AFG3L2, ZNF84, IFT70A, PANK2, NFYC, SLC61A1, METTL8, DNAH7, DCAF17, C14orf119, ACIN1, TNIP2, SREK1,
RNF113A, PIGU, NXT1, NKD1, NDUFA1, MAP3K2, LANCL1, FBXO30, CPS1, CNTN5, CDK5RAP1, CCNDBP1, BNIP1, TRPC4AP, TOMM34, SPR, LOC100287896, LIPT2, GPX4, EMP2, DUS2, DDX28, DDX10, BAG2, VPS26C,
UTP18, SS18L1, SRSF1, RPL38, PSMA7, PHF3, OR52E8, MBTD1, KNOP1, HBD, GOLGA8M, C8orf76, ANKAR, ZBED4, STX16, ST3GAL3, MTCL2, POLR2J3, PGAP2, PELI1, NCKAP1, NBN, MTRNR2L5, GTPBP8, CAP1,
ANAPC7, TONSL, TBC1D16, RANBP2, OR5K3, ERLEC1, CCDC40, BACH1, ASB3, ARFGAP2, ACYP2, WDR74, USP36, TGFBRAP1, SKIC2, PUSL1, PRKD3, PDIA3, NUP85, NELFE, FAM161B, COQ6, CCDC59, ALKBH7, ACAP3,
TMEM222, SLFN12L, PDC, ODC1, NLRX1, MIS12, HEATR1, HDAC9, DERL2, PRMT2IP, BCL2A1, TRAPPC4, TMEM254, TEX261, SPAG1, SLC35E2B, RPS25, RNF130, PROCA1, LIN9, GDI2, CNOT11, BLCAP, ATG7, ARSD,
TST, THAP1, STAT1, STARD9, SMN2, SMN1, SCRIB, MPST, MEMO1, INPP4A, FAM174C, ERMP1, EIF3CL, EIF3C, COPRS, CNNM3, CCT7, DNAAF9, AMMECR1L, STK35, SPNS1, SIRT1, PRELID2, PHRF1, NME1-NME2,
NME1, LATS1, KCTD18, GLUL, FKBP9, CYP27A1, WRNIP1, UNC79, THUMPD2, TAF15, SNRNP200, PBK, MTBP, MRPL40, MRPL13, KIF18B, HIRA, COPS7B, CHMP4A, CEP63, CENPN, BTBD7, ANAPC13, ZNF555, WFDC3
